Gene set: protein kinase activator activity
Species: Homo sapiens
Database: Harmonizome dataset GO Molecular Function Annotations 2015
Description: Increases the activity of a protein kinase, an enzyme which phosphorylates a protein. (Gene Ontology, GO_0030295)
Link: http://amigo.geneontology.org/amigo/term/GO:0030295
Set type: molecular function

Genes (47):
STRADA WNT11 STK11 PIK3CA STK4 EPO CD24 MAP2K2 ALS2 MAP2K1 FGF13 LTF PARP16 RGCC CCL5 AFAP1L2 GAS6 NRG3 DBF4B GPRC5B NKX3-1 ERCC6 MT3 PRKAG2 EGF
GHRL ABI1 CDKN1A MADD DUSP19 GREM1 CAB39 DAXX CDK5R2 IGF2 NCKAP1L IQGAP1 STK3 TOM1L1 SPRY2 PAK2 MARK2 NRG1 ANGPT4 CCNQ ERBB3 CDK5R1
